Transcription factor: TET1 (tet methylcytosine dioxygenase 1)
Species: Homo sapiens
Database: ChEA3 tissue library, osteoblast
Content: genes co-expressed with the factor in samples of this tissue

Co-expressed genes (300):
ARID2 RO60 LCOR ZNF292 PPP6R3 SIKE1 SMCHD1 BCAT1 SP3 RIF1 CEP350 RBM12B TET2 RSBN1 USP22 NRIP1 RSBN1L ZMYM2 POU2F1 APPL1 CEP295 CENPC ARL5B ZBTB10 N4BP2
WASHC4 KDM5A KRABD2 DCP2 MIB1 ZKSCAN2 MBTD1 PDS5A MED13 DENND6A RAPGEF6 ZFP30 SMAD4 RLF PGGT1B SMAD5 CAND1 TAOK1 REST TTC21B ATAD2B APPBP2 ERCC6L2 ZNF280C JMJD1C
HELZ KMT2A ZBTB35 PHIP ZBTB37 KMT2C MATR3 PRR14L QKI SHPRH NHLRC2 ZZZ3 LCA5 ALMS1 CEP192 MYO9A BRWD1 TRIM33 DENND4C CSNK1A1 ANKRD36B GAPVD1 HACE1 PCM1 UBXN7
CSNK1G3 PKN2 ATL3 SMG1 FRS2 BPTF TASOR THUMPD1 PHC3 OTULIN LRIG2 NUP133 RICTOR UBE3A MIER3 MORC3 ZSCAN12 FRYL ANKRD36 ZNF652 CUL5 ABHD18 ZSCAN23 USP9X INO80D
MAPK8 ZYG11B ERBIN SLC12A2 ZMYM4 PCNX1 MICU3 ZC3HAV1L ZNF484 ZNF148 ZC3H11A USP24 XPO4 PTAR1 XRN1 FLNB ZNF555 TMEM64 FOXP1 ZNF254 CHML FBXO21 EPC1 UBR5 PTEN
SLC8A1 TLK2 ZNF587B PBRM1 ECPAS ZNF708 ICE1 TNKS2 ANKRD50 S100PBP RP11-484L7.2 KIAA1143 RBM12 LRRC1 RUFY2 ZNF776 ALG10B ZNF624 ZNF518A SMARCAD1 HAPSTR1 EML4 USP34 MGA CEP85L
ACSL3 BIRC6 ATF2 KLHL11 TRIP12 RP11-329J18.4 SCAF8 ACVR2B NF1 ASB7 ANKRD36C ANGEL2 PAPOLG IFNW1 DENND1B TCF12 LINS1 MED13L BLTP1 ZNF221 PDS5B CTDSPL2 ZNF780B REV1 ZNF678
ZNF782 TBL1XR1 SLC25A24 ZNF805 TAS2R31 DDX6 HIPK3 ZNF573 NUFIP2 DCAF16 MTMR7 PDE7A HECTD1 NSD1 PDCL ARMC8 INTS2 SNTB2 ZNF91 ZNF510 KDM1A TNKS RAP2A ATM DZIP3
UBE4A SYDE2 RLIM ZXDB RAB33B EPC2 CHD1 CLEC4E PSMD10P1 ARL5A BMS1P2 ELK4 AHCTF1 ZNF236 DICER1 CHD9 RP11-1023L17.1 MSL2 ZNF436 ELF2 MAP3K2 DMXL1 USP45 FAM199X RIC1
B3GALNT2 ZNF644 ZBTB1 ATG2B PARGP1 RSPRY1 ADGB ZBED6 FER DPY19L1P1 RP11-274B21.1 RNF169 LTN1 LMTK2 SPIN1 BAG5 KAT6A UBR1 SNRK NBAS AC000367.1 TAS2R20 ARIH1 SETD2 MARCKS
RP11-1264N5.1 KANSL1L HERC1 CDK13 CREB1 LARP1B AC092881.1 RALGAPA1 RP11-98J23.2 ZBTB41 RBM15 VPS50 ZNF808 MTMR4 RBMS3 PPP1CB PTPN14 PPP4R1 METTL21EP CHD8 AC096949.1 PIAS2 ZNF518B NUDT3 TMX2P1
RNF217 FBXL3 SMG1P3 RANBP2 TIGD1 ZNF627 RALGAPA1P1 SCYL3 ZMYM1 SCAF11 ZNF451 B3GAT1 PRKDC MACF1 LRBA RESF1 MON2 ZNF264 MRPS31P5 ZNF286A CUL4A LONRF1 ANGPTL3 GAB1 PHF3
